Brevicoryne brassicae: curated Gene Ontology annotations
Source: UniProt-GOA
Evidence codes: ND no data

cellular_component (cellular component, GO:0005575)
- P83179 (Myrosinase 2): is active in, ND

biological_process (biological process, GO:0008150)
- P83179: involved in, ND
